VSTM2A (Homo sapiens): relations recorded in curated interaction databases

VSTM2A interacts with ACAD8 (IntAct/BioGRID) [PMID 26186194, 28514442, 33961781]; HLA-DPB1 (BioGRID) [PMID 26186194]; MSANTD3 (IntAct/BioGRID) [PMID 24412244]; POTEF (BioGRID) [PMID 33961781]; PTGER4 (IntAct/BioGRID) [PMID 28298427].